Disease: autosomal recessive nonsyndromic hearing loss 68
Species: Homo sapiens
Database: GenCC gene-disease validity submissions
Identifier: MONDO:0012485

Genes (1):
- S1PR2 (sphingosine-1-phosphate receptor 2): strong (autosomal recessive, Labcorp Genetics (formerly Invitae)) PMID:16945494 PMID:17284444; strong (autosomal recessive, PanelApp Australia) PMID:26805784 PMID:27383011
